Organism: Homo sapiens
Source: Harmonizome dataset PFOCR Pathway Figure Associations 2024
Set type: pathway
Association: protein-pathway associations extracted from figures in published literature
Measurement: association by literature curation

Genes (7):
TRADD BAX FAS FADD MCL1 BID BAD

Gene list: PMC2597859__F1
Role of Programmed Cell Death in the Immunopathogenesis of Sepsis (Pathway Figure Optical Character Recognition, )
Study: PMC2597859
Link: https://pfocr.wikipathways.org/figures/PMC2597859__F1.html
